Organism: Homo sapiens
Source: Enrichr library Rare Diseases AutoRIF ARCHS4 Predictions
Set type: genes associated with a disease
Resource: https://amp.pharm.mssm.edu/geneshot/

Genes (200):
AADAC ABCD1 ACSL1 ACSM5 ACSS2 ADH1A ADH1C ADH6 ADIPOR2 AFM AGXT AKR1C4 ALB ALDH4A1 AMBP AMPD3 ANG ANGPTL3 AOX1 APCS APH1A APOA5 APOC1 APOC4-APOC2 APOH
AQP9 ARAP1 ARG1 ARHGEF11 ASGR2 ASS1 B4GALT5 BAAT BCL3 C1RL C2 C3 C3P1 C4A C4B C4BPA C5 C6 C8A C8B C9 CASP5 CCL15-CCL14 CCR5 CEBPB
CERS2 CFB CFHR2 CFHR5 CPB2 CREG1 CTSZ CYP2C18 CYP2C8 CYP2C9 CYP2D6 CYP2E1 CYP4A11 CYP4F2 DHX58 DPYS ELF4 ENTPD5 EPHX1 F11 F11R F13B F2 F5 F9
FCGRT FGA FGB FGL1 FLVCR2 FTCD FURIN G6PC1 GANAB GBP2 GJB1 GLUD1 GLYCTK GNS GYS2 HAO1 HAO2 HGD HNF4A HPD HPN HPR HPX HSD17B6 ICAM1
IGF2R IL13RA1 IL1RN INHBC INSIG1 ISY1-RAB43 ITIH1 ITIH3 ITIH4 KHNYN KNG1 LAMP1 LILRB2 LITAF MAPKAPK2 MAT1A MBL2 MGAT1 MOGS MTND4P20 NAT2 NECTIN2 NFKB2 NINJ1 NR1H4
NR1I2 NUCB1 OGFR ORM1 ORM2 OTC P4HB PACSIN2 PAH PBX2 PCK1 PCK2 PI4K2B PICALM PLG POR PROC PRODH2 RAB20 RETSAT RIPK1 RNF19B RP4-608O15.3 RXRA SAA4
SBNO2 SCARB1 SEC16B SELENOP SEPHS2 SERPINA1 SERPINA11 SERPINA4 SERPINC1 SERPIND1 SERPINF2 SLC22A1 SLC25A47 SLC2A2 SLC39A14 SLC39A7 SLC6A6 SLCO1B1 SNX9 SOCS3 SQOR SRC STAT5A SUCLG2 SULT2A1
SURF4 TAP1 TDO2 TF TGOLN2 TICAM1 TJP2 TMBIM1 TMEM176A TMEM63B TNFAIP2 TNFRSF1B TNIP1 TRIM25 TRIP10 UGT1A4 UGT2B10 UGT2B4 UGT2B7 UROC1 VASP VTN XXBAC-BPG116M5.17 ZC3H12A ZDHHC5

Gene list: Cutaneous anthrax
